# gga-miR-1456-5p

Organism: Gallus gallus
Source: miRDB v6.0
Method: targets predicted by MirTarget, scored from 50 to 100; a score above 80 is most likely real

Predicted targets, score 80 to 90 (57):
- LDB3 (LIM domain binding 3)
- SCLT1 (sodium channel and clathrin linker 1)
- ZW10 (zw10 kinetochore protein)
- EAF1 (ELL associated factor 1)
- BID (BH3 interacting domain death agonist)
- RPS6KA6 (ribosomal protein S6 kinase A6)
- VGLL3 (vestigial like family member 3)
- EGLN3 (egl-9 family hypoxia inducible factor 3)
- TMEM41B (transmembrane protein 41B)
- SENP7 (SUMO1/sentrin specific peptidase 7)
- SFT2D2 (SFT2 domain containing 2)
- TCTEX1D2 (Tctex1 domain containing 2)
- LRIG3 (leucine rich repeats and immunoglobulin like domains 3)
- KIF3B (kinesin family member 3B)
- PRDM1 (PR/SET domain 1)
- LMTK2 (lemur tyrosine kinase 2)
- GRAMD3 (GRAM domain containing 3)
- HAPSTR1 (HUWE1 associated protein modifying stress responses)
- KLHL14 (kelch like family member 14)
- LOC101748113 (zinc finger matrin-type protein 1-like)
- KIAA0232 (KIAA0232)
- RSPH14 (radial spoke head 14 homolog)
- DHX29 (DExH-box helicase 29)
- NMBR (neuromedin B receptor)
- IRF2BPL (interferon regulatory factor 2 binding protein like)
- DENND5B (DENN domain containing 5B)
- GDE1 (glycerophosphodiester phosphodiesterase 1)
- SEPTIN9 (septin 9)
- CYP2U1 (cytochrome P450 family 2 subfamily U member 1)
- CIB3 (calcium and integrin binding family member 3)
- NCK1 (NCK adaptor protein 1)
- PARK2 (parkin RBR E3 ubiquitin protein ligase)
- AFF4 (AF4/FMR2 family member 4)
- CEP128 (centrosomal protein 128)
- COL21A1 (collagen type XXI alpha 1 chain)
- FAM222B (family with sequence similarity 222 member B)
- TMEM218 (transmembrane protein 218)
- MCMBP (minichromosome maintenance complex binding protein)
- SKI (SKI proto-oncogene)
- ZNF280D (zinc finger protein 280D)
- FAM126B (family with sequence similarity 126 member B)
- KIF1B (kinesin family member 1B)
- EGLN1 (egl-9 family hypoxia inducible factor 1)
- ZNF654 (zinc finger protein 654)
- ROPN1L (rhophilin associated tail protein 1 like)
- ATXN2 (ataxin 2)
- STAG2 (stromal antigen 2)
- PIN1 (peptidylprolyl cis/trans isomerase, NIMA-interacting 1)
- DNAJB14 (DnaJ heat shock protein family (Hsp40) member B14)
- HDHD2 (haloacid dehalogenase like hydrolase domain containing 2)
- ASB11 (ankyrin repeat and SOCS box containing 11)
- MFSD6 (major facilitator superfamily domain containing 6)
- IFT56 (intraflagellar transport 56)
- ADAMTS18 (ADAM metallopeptidase with thrombospondin type 1 motif 18)
- RNF151 (ring finger protein 151)
- ATXN10 (ataxin 10)
- TASOR (transcription activation suppressor)

Predicted targets, score 90 to 100 (25):
- AUTS2 (activator of transcription and developmental regulator AUTS2)
- BCAT1 (branched chain amino acid transaminase 1)
- CBLN1 (cerebellin 1 precursor)
- CNTNAP4 (contactin associated protein 4)
- DDX17 (DEAD-box helicase 17)
- DIXDC1 (DIX domain containing 1)
- FAM171A1 (family with sequence similarity 171, member A1)
- GALNT15 (polypeptide N-acetylgalactosaminyltransferase 15)
- GRIA2 (glutamate ionotropic receptor AMPA type subunit 2)
- GRID2 (glutamate ionotropic receptor delta type subunit 2)
- HEY2 (hes related family bHLH transcription factor with YRPW motif 2)
- HSPE1 (heat shock protein family E (Hsp10) member 1)
- IKZF2 (IKAROS family zinc finger 2)
- LOC121106449 (dehydrogenase/reductase SDR family member 9-like)
- ONECUT2 (one cut homeobox 2)
- PPP2R2B (protein phosphatase 2 regulatory subunit Bbeta)
- PRKG1 (protein kinase, cGMP-dependent, type I)
- RBM3 (RNA binding motif (RNP1, RRM) protein 3)
- SP4 (Sp4 transcription factor)
- TBL1XR1 (transducin beta like 1X receptor 1)
- TUBA3E (tubulin alpha-3 chain-like)
- ZBTB41 (zinc finger and BTB domain containing 41)
- ZFR2 (zinc finger RNA binding protein 2)
- ZMAT3 (zinc finger matrin-type 3)
- ZNF292 (zinc finger protein 292)

Transcript models since retired from RefSeq, score 80 or more (63):
NM_001030897, XM_004938815, XM_004939343, XM_004949690, XM_015276637, XM_015278513, XM_015278514, XM_015278515, XM_015278687, XM_015278708, XM_015278728, XM_015278775, XM_015278844, XM_015278895, XM_015280825, XM_015280826, XM_015280827, XM_015281992, XM_015281993, XM_015284462, XM_015285936, XM_015285937, XM_015287068, XM_015287073, XM_015287275,
XM_015287276, XM_015287278, XM_015287280, XM_015287281, XM_015287398, XM_015289456, XM_015289465, XM_015289467, XM_015289468, XM_015289832, XM_015291426, XM_015291427, XM_015292021, XM_015292248, XM_015293396, XM_015294063, XM_015294453, XM_015296394, XM_015296863, XM_015296864, XM_015296865, XM_015296866, XM_015297046, XM_015297051, XM_015297052,
XM_015297054, XM_015297109, XM_015297124, XM_015297650, XM_015297651, XM_015297653, XM_015297817, XM_015299835, XM_015300196, XM_015300197, XM_415707, XM_423762, XM_426268
